# electron transfer activity

Organism: Aspergillus nidulans FGSC A4
Source: Gene Ontology annotations
Aspect: molecular function
Evidence codes: IBA biological aspect of ancestor; IEA electronic annotation

A molecular function representing the directed movement of electrons from one molecular entity to another, typically mediated by electron carriers or acceptors, resulting in the transfer of energy and/or the reduction-oxidation (redox) transformation of chemical species. This activity is fundamental to various biological processes, including cellular respiration and photosynthesis, as well as numerous enzymatic reactions involved in metabolic pathways.

Genes annotated directly (3):
- ANIA_10278 (electron transfer flavoprotein subunit beta/FixA family protein): enables, IBA; IEA
- ANIA_06699 (electron transfer flavoprotein subunit alpha/FixB family protein): enables, IBA; IEA
- cycA: enables, IBA; IEA

Genes annotated directly: enables, IEA (8):
ANIA_00357, ANIA_05998, ANIA_08793, ANID_20005, ANID_20012, cprA, dre2, sdh2

Further genes annotated to more specific terms (27):
ANIA_04288, ANID_20002, ANID_20001, ANIA_08525, ANID_20011, ANIA_04977, ANID_20018, ANIA_00403, ANIA_02414, ANID_20000, ANIA_10229, ANID_20007, ANIA_09315, ANID_20019, ANIA_11347, ANIA_04388, ANIA_11251, ANIA_08118, cox5b, rip1, ANIA_04297, ANIA_00394, ANIA_05629, ANID_20014, ANIA_06077,
ANID_20008, ANIA_06255

Identifier: GO:0009055
Parent terms: is a molecular_function
Child terms with annotated genes: cytochrome-c oxidase activity (7); electron-transferring-flavoprotein dehydrogenase activity (5); quinol-cytochrome-c reductase activity (4); NADH dehydrogenase (ubiquinone) activity (14)
